OVK18
Homo sapiens, Harmonizome dataset CCLE Cell Line Gene CNV Profiles

A immortal human ovary-derived fibroblast cell line cell that has the characteristics: Human cell line derived from ovarial cancer, subclone of RCB2535. TKG0323 (Deposited from Tohoku Univ.). (Cell Line Ontology, CLO_0051452)

Set type: cell line
Association: gene-cell line associations by copy number variation of gene across cell lines
Measurement: copy number variation by microarray

High copy number (513):
HUNK, HSPA6, FCGR3A, FCGR2A, HSPA7, FCGR2C, FCGR3B, LINC00865, PRAMEF2, RPP30, ANKRD1, HTR7, CEP55, NUDT9P1, LINC00502, MARK2P9, FLJ37201, KIF20B, MIR107, PANK1, TNKS2, PPP1R3C, FGFBP3, BTAF1, MARCHF5,
CYP26C1, CYP26A1, HHEX, INA, RPEL1, NT5C2, PCGF6, DNTT, OPALIN, TM9SF3, TLL2, CPEB3, MYOF, PCGF5, SFTPA2, CYP2C8, CYP2C9, CYP2C18, SLC16A12, IFIT5, IFIT1, IFIT1B, EXOC6, PIK3AP1, ENTPD1,
LGI1, KIF11, RBP4, PDE6C, BLNK, MIR3157, MIR4682, CC2D2B, FFAR4, NDUFB8, SEC31B, LIPM, LIPJ, LIPN, LIPF, HECTD2, RNLS, HECTD2-AS1, LIPK, CYP2C19, SNORA12, CWF19L1, IDE, IFIT2, IFIT3,
SLIT1-AS1, LIPA, LCOR, PRLHR, FRA10AC1, PRDX3, SFXN4, FCGR2B, LOXL4, MIR1287, CNNM1, FAM204A, ZNF518A, ACSM6, WNT8B, RAB11FIP2, PDLIM1, BLOC1S2, OLMALINC, SCD, CASC2, HIF1AN, NKX2-3, MIR4679-2, MIR4679-1,
ANKRD22, CNNM2, AS3MT, CYP17A1, PIPSL, FAS, FAS-AS1, BORCS7-ASMT, BORCS7, ACTA2, NANOS1, MIR4681, SNORA19, EIF3A, MIR4678, CHUK, CPN1, KCNIP2-AS1, KCNIP2, ERLIN1, NPM3, FGF8, OGA, AGAP4, NOC3L,
MINPP1, HELLS, PPRC1, NOLC1, CACUL1, PLCE1-AS1, BTRC, FRAT1, MCMBP, SEC23IP, CH25H, ARHGAP19, DENND10, HPS6, R3HCC1L, STAMBPL1, GOT1, MIR4685, HPS1, PYROXD2, PKD2L1, CFL1P1, KLLN, TAF5, ENTPD7,
CUTC, COX15, SLC25A28, MIR3158-1, MIR3158-2, TIAL1, ALDH18A1, TCTN3, DPCD, POLL, FBXW4, RGS10, ATAD1, MIR346, BAG3, CALHM2, SLC35G1, RGR, GPR15LG, GHITM, SORBS1, LRIT2, LRIT1, ELOVL3, PITX3,
MARVELD1, C10orf62, ANKRD2, TBC1D12, PLCE1, LDB1, XPNPEP1, INSYN2A, ADD3-AS1, MIR1307, ADD3, FRAT2, SH3PXD2A-AS1, ATP5MK, PAPSS2, MMS19, ARHGAP22, CALHM3, GOLGA7B, CRTAC1, C10orf90, OPN4, RPL13AP5, FANK1, GLUD1,
SNCG, MMRN2, ADIRF, C10orf88, CUZD1, LOC399815, FAM24B, FAM24B-CUZD1, MAPK8, TMEM273, FAM170B-AS1, FAM170B, GRID1-AS1, FAM245A, INPP5F, MIR4294, VSTM4, ARMH3, GRK5, LINC00858, DNMBP-AS1, DNMBP, CDHR1, GSTO1, MIR4482,
SLK, GSTO2, NHLRC2, MIR4483, PLEKHS1, DCLRE1A, ZFYVE27, SFRP5, ZRANB1, MIR4296, PI4K2A, MORN4, HOGA1, UBTD1, CCDC172, GFRA1, FAM53B, CTBP2, ENO4, CASP7, HABP2, ITPRIP, NRAP, ADRA2A, RPL13AP6,
SORCS3, PDCD4-AS1, BBIP1, MIR4680, SHOC2, PDCD4, RRP12, CCNJ, NFKB2, FBXL15, PSD, SMNDC1, CUEDC2, C10orf95-AS1, MIR146B, C10orf95, ZDHHC6, ZFAND4, TEX36-AS1, SMC3, TEX36, ACTR1A, C10orf120, MIR378C, DMBT1L1,
RBM20, MXI1, NPS, NEURL1, OR13A1, MIR4484, BCCIP, DHX32, MKI67, PLPP4, GPAM, LRRC18, WAPL, AGAP11, BMPR1A, FAM25A, LDB3, DUSP5, ALOX5, OAT, IKZF5, PSTK, COL17A1, MIR936, SFR1,
FAM24A, TIMM23, MGMT, LBX1, LBX1-AS1, NKX1-2, LHPP, TRIM8, MIR609, ENTPD1-AS1, PNLIP, PNLIPRP1, PNLIPRP2, PNLIPRP3, ABCC2, MIR4295, ADRB1, TRUB1, MARCHF8, AVPI1, GBF1, FHIP2A, SPMIP5, CALHM1, EIF5AL1,
SHTN1, AFAP1L2, EXOSC1, PGAM1, ZDHHC16, VAX1, EMX2, KCNK18, MIR3663, FOXI2, CFAP58, EMX2OS, SLC18A2, PDCD11, MIR3156-1, LOC283038, FLJ37035, SLC68A1, UROS, MMP21, WDR11-DT, WDFY4, EEF1AKMT2, HMX2, BUB3,
HMX3, EBF3, MIR4297, ACADSB, ARL3, GLRX3, WBP1L, TWNK, LZTS2, MRPL43, SEMA4G, SFXN3, PDZD7, KAZALD1, MIR608, TLX1NB, TLX1, ADAM12, WASHC2C, MIR2110, TDRD1, BNIP3, PPP2R2D, CTAGE7P, C10orf143,
ACSL5, SH3PXD2A, C10orf53, OGDHL, HSPA12A, C10orf71, VWA2, STN1, CLRN3, DRGX, PDZD8, TCF7L2, ANKRD30BP3, SUFU, ARHGAP19-SLIT1, CFAP43, SLIT1, EDRF1, NSMCE4A, SLF2, TMEM72, CCSER2, CCDC186, PAX2, CHST15,
SFXN2, MSMB, GPR26, NCOA4, CPXM2, LINC01164, PGBD3, CXCL12, PTPRE, SLC18A3, CHAT, ABLIM1, ARMS2, PLEKHA1, MIR3941, TACC2, WDR11, HPSE2, ZNF22, DEPP1, ZNF22-AS1, RASSF4, DPYSL4, HNRNPA3P1, ERCC6,
LOC100130539, GRID1, ZNF485, ZNF32, ZNF32-AS1, ZNF32-AS2, ZNF32-AS3, VTI1A, BTBD16, NKX6-2, LINC00840, LINC00619, ATE1, PWWP2B, LINC02870, DOCK1, HTRA1, STK32C, JAKMIP3, RSU1P2, ABRAXAS2, LINC00841, CCL3L3, CCL3L1, CCL4L1,
CCL4L2, LRRC27, CSGALNACT2, TCERG1L, RASGEF1A, FGFR2, ZNF487, FXYD4, HNRNPF, ZNF511, TUBGCP2, UTF1, KNDC1, VENTX, ADAM8, MIR202, ADGRA1, ZNF239, INPP5A, MIR5100, BMS1, CFAP46, MIR548Q, ATRNL1, LINC00839,
PRAP1, ZNF37BP, CALY, FUOM, LINC01168, WASHC2A, SORCS1, ZNF488, FRG2B, ZNF33B, SNORD98, TET1, FRMPD2, ECHS1, MIR3944, PAOX, AGAP6, TMEM72-AS1, ZMIZ1-AS1, DNA2, SLC25A16, AGAP7P, ASAH2, KIFBP, DDX21,
GDF2, GDF10, RBP3, SIRT1, HERC4, HNRNPH3, PBLD, RUFY2, RET, ATOH7, DDX50, CCAR1, TECTB

Low copy number (38):
C6 BLOC1S5-TXNDC5 TCP11L1 AK9 DZIP1L SLC22A24 MICAL2 SEZ6L BBS9 HIVEP1 CLEC18C LOC100286922 LMTK2 CDC42EP3 THSD4 AKNAD1 UGT1A3 UGT1A7 UGT1A6 UGT1A4 UGT1A9 UGT1A8 UGT1A10 UGT1A5 ENOSF1
DUBR DPH7 SLC25A24 MRPL41 GYPC GPATCH2 SLC15A5 KIR2DL4 PNPLA7 GUCY2GP DAZ2 POTEH CCL4
